microRNA set: regulation of amyloid precursor protein biosynthetic process
Species: Homo sapiens
Database: miEAA, miRPathDB GO Biological process mature

microRNAs (9):
hsa-miR-95-5p, hsa-miR-6755-3p, hsa-miR-4526, hsa-miR-186-5p, hsa-miR-2277-3p, hsa-miR-583, hsa-miR-99a-5p, hsa-miR-3660, hsa-miR-3616-3p
